Curated Gene Ontology annotations of one organism
Evidence codes: EXP inferred from experiment; IDA direct assay

A2-type glycerophospholipase activity (molecular function, GO:0004623)
- P0DUG4 (Phospholipase A2 TI-Nh): enables, EXP PMID:19622365

extracellular region (cellular component, GO:0005576)
- P01415 (Weak toxin CM-2): located in, EXP PMID:710433
- P62394 (Cytotoxin 11): located in, EXP PMID:710433
- P25674 (Long neurotoxin 1): located in, EXP PMID:718974
- P01401 (Weak toxin CM-11): located in, EXP PMID:710433
- P68418 (Short neurotoxin 1): located in, EXP PMID:718974
- P84806 (Cysteine-rich venom protein 25): located in, IDA PMID:15670767
- P25675 (Short neurotoxin 2): located in, EXP PMID:718974
- P84807 (Cysteine-rich venom protein 25-A): located in, IDA PMID:15670767
- P84804 (Cysteine-rich venom protein 23): located in, IDA PMID:15670767
- P01457 (Cytotoxin 5): located in, EXP PMID:667107
- P0DUG4: located in, EXP PMID:19622365

defense response (biological process, GO:0006952)
- P84806: involved in, IDA PMID:15670767
- P84807: involved in, IDA PMID:15670767
- P84804: involved in, IDA PMID:15670767

Organism: Naja haje haje
